Klippel-Feil syndrome 1
Homo sapiens, Rat Genome Database disease ontology annotations

A Klippel-Feil syndrome that has material basis in heterozygous mutation in the GDF6 gene on chromosome 8q22.

Identifier: DOID:0080589
Synonyms: KFS1; Klippel-Feil syndrome 1, autosomal dominant; Klippel-Feil syndrome 1, dominant type
Parent terms: is a autosomal dominant disease; is a Klippel-Feil syndrome
Evidence codes: IAGP association of genotype and phenotype

Genes annotated directly (1):
- GDF6 (growth differentiation factor 6): IAGP from ClinVar; IAGP from OMIM; IAGP from ClinVar PMID:18425797; 6 more
